Gene list: regulation of axon guidance (GO:1902667)
Species: Danio rerio
Database: FishEnrichr library GO Biological Process GeneRIF
Set type: genes linked to the term through PubMed papers that mention both

Genes (10):
- cad (carbamoyl-phosphate synthetase 2, aspartate transcarbamylase, and dihydroorotase)
- chd8 (chromodomain helicase DNA binding protein 8)
- e2f7 (E2F transcription factor 7)
- en1a (engrailed homeobox 1a)
- hif1ab (hypoxia inducible factor 1 subunit alpha b)
- nrp1a (neuropilin 1a)
- nrp2b (neuropilin 2b)
- plxna2 (plexin A2)
- plxnc1 (plexin C1)
- sema6a (sema domain, transmembrane domain (TM), and cytoplasmic domain, (semaphorin) 6A)
